Organism: Mus musculus
Source: miEAA, GO Annotations indirect mature

microRNAs (20):
mmu-miR-329-3p mmu-miR-466o-3p mmu-miR-16-5p mmu-miR-200b-3p mmu-miR-138-5p mmu-miR-155-3p mmu-miR-200c-3p mmu-miR-125b-5p mmu-miR-101b-3p mmu-miR-9-5p mmu-miR-466i-3p mmu-miR-122-5p mmu-miR-362-3p mmu-miR-144-3p mmu-miR-709 mmu-miR-101a-3p mmu-miR-124-3p mmu-miR-690 mmu-miR-466m-3p mmu-miR-143-5p

microRNA set: positive regulation of DNA-templated transcription initiation (GO:2000144)
